Organism: Schizosaccharomyces pombe
Source: Gene Ontology annotations
Aspect: molecular function
Evidence codes: IEA electronic annotation

Genes annotated directly (1):
- alg9 (mannosyltransferase complex subunit Alg9): enables, IEA

GO term: dol-P-Man:Man(6)GlcNAc(2)-PP-Dol alpha-1,2-mannosyltransferase activity
Catalysis of the reaction: an alpha-D-Man-(1->2)-alpha-D-Man-(1->2)-alpha-D-Man-(1->3)-[alpha-D-Man-(1->3)-alpha-D-Man-(1->6)]-beta-D-Man-(1->4)-beta-D-GlcNAc-(1->4)-alpha-D-GlcNAc-diphospho-di-trans,poly-cis-dolichol + a di-trans,poly-cis-dolichyl beta-D-mannosyl phosphate = an alpha-D-Man-(1->2)-alpha-D-Man-(1->2)-alpha-D-Man-(1->3)-[alpha-D-Man-(1->2)-alpha-D-Man-(1->3)-alpha-D-Man-(1->6)]-beta-D-Man-(1->4)-beta-D-GlcNAc-(1->4)-alpha-D-GlcNAc-diphospho-di-trans,poly-cis-dolichol + a di-trans,poly-cis-dolichyl phosphate + H+.
Identifier: GO:0052926
Parent terms: is a alpha-1,2-mannosyltransferase activity; is a GlcNAc(2)-PP-Dol mannosyltransferase activity
